# manganese ion transmembrane transporter activity

Organism: Aspergillus nidulans FGSC A4
Source: Gene Ontology annotations
Aspect: molecular function
Evidence codes: IBA biological aspect of ancestor; IEA electronic annotation

Enables the transfer of manganese (Mn) ions from one side of a membrane to the other.

Genes annotated directly (4):
- ANIA_03681 (Fe2+/Mn2+ transporter): enables, IEA
- ANIA_04814 (TMEM165/GDT1 family protein): enables, IBA
- ANIA_04990 (VIT1/CCC1 transporter family protein): enables, IEA
- ANIA_05633 (uncharacterized protein): enables, IBA

Identifier: GO:0005384
Parent terms: is a transition metal ion transmembrane transporter activity
